regulation of cytokine-mediated signaling pathway (GO:0001959)
Mus musculus, miEAA, GO Annotations indirect mature

microRNAs (18):
mmu-miR-10a-5p mmu-miR-10b-5p mmu-miR-129-5p mmu-miR-142a-3p mmu-miR-146a-3p mmu-miR-146a-5p mmu-miR-149-5p mmu-miR-3082-5p mmu-miR-3097-3p mmu-miR-339-5p mmu-miR-3473d mmu-miR-450b-5p mmu-miR-466g mmu-miR-509-5p mmu-miR-544-5p mmu-miR-674-5p mmu-miR-706 mmu-miR-717
